serotonin-gated chloride channel activity
Caenorhabditis elegans, Gene Ontology annotations

Enables the transmembrane transfer of a chloride ion by a channel that opens when the biogenic amine serotonin has been bound by the channel complex or one of its constituent parts. Serotonin (5-hydroxytryptamine) is a neurotransmitter and hormone found in vertebrates and invertebrates.

Identifier: GO:0160039
Parent terms: is a chloride channel activity; is a transmitter-gated monoatomic ion channel activity; is a ligand-gated monoatomic anion channel activity; is a serotonin receptor activity
Aspect: molecular function
Evidence codes: IDA direct assay

Genes annotated directly (1):
- mod-1 (Serotonin-gated chloride channel mod-1): enables, IDA PMID:11100728
